Set: SPC24
Species: Saccharomyces cerevisiae
Database: YeastEnrichr library PPI Hubs BioGRID 2018
Set type: interaction partners of the named gene

Genes (100):
ADY3, AME1, ASN1, BDF1, BNR1, BUD27, BUD6, BUL2, CCR4, CDC12, CDC3, CHA4, CHM7, CNM67, CNN1, DAM1, DHH1, DIA4, DID4, DSN1, DYN1, ECM13, FIR1, FMP32, FRT1,
GAL1, GAL11, GCD11, GIM4, GLT1, GNA1, GTB1, HAP4, HAP5, HDA2, HOB2, ISW1, KXD1, LCP5, MCM21, MDM36, MDS3, MET18, MET28, MGE1, MID1, MMR1, MPC54, MPS1, MPS2,
MPS3, MRE11, MSH1, MTW1, NCA2, NDC80, NFI1, NNF2, NOC2, NUF2, NUM1, PAT1, PGD1, POP6, PRP11, RAD50, RPA135, RPT5, RRP15, RSE1, SAP1, SAS10, SMC1, SMC5, SMY1,
SNN1, SPC105, SPC110, SPC24, SPC25, SPO71, SSK22, STE50, STF1, STU1, SWI1, TEA1, TSC11, UBC9, UBR2, VPS5, VPS52, VPS60, YAP7, YER186C, YGR130C, YLR031W, YLR419W, YPL216W, ZIP1
